Organism: Drosophila melanogaster
Source: FlyBase phenotype annotations (phenotypic class, or the anatomical structure affected)

Genes whose perturbation gives this phenotype (2):
- sens (senseless): sens<UAS.cNa> PMID:24385925
- Pph13 (PvuII-PstI homology 13): Pph13<hazy> (ectopic) PMID:24385925

Phenotype: Rh6 photoreceptor of Bolwig organ
Photoreceptor cell of the larval Bolwig organ that expresses the green-absorbing opsin Rh6. It follows the Bolwig nerve and terminates in the distal larval optic neuropil, where it outputs mainly onto visual local interneurons (Larderet et al., 2017). It dies by programmed cell death during pupal development (Jean-Guillaume and Kumar, 2022). There are approximately 8 of these per Bolwig organ (Hartenstein et al., 2019; Jean-Guillaume and Kumar, 2022). Their somas are clustered anterodorsal to those of the Rh5 photoreceptors (Hartenstein et al., 2019).
Identifier: FBbt:00100112
Synonyms: Bolwig organ Rh6-PRC; Rh6 photoreceptor of Bolwig's organ; Rh6-expressing photoreceptor of Bolwig organ
Parent terms: is a photoreceptor cell of Bolwig organ
